Gene list: choanomastigote
Species: Homo sapiens
Database: Harmonizome dataset TISSUES Text-mining Tissue Protein Expression Evidence Scores
Description: A term, in the series used to describe developmental stages of the parasitic flagellates, denoting the barleycorn form of the flagellate in the genus Crithidia characterised by a collarlike extension surrounding the anterior and through which the single flagellum emerges. (BRENDA Tissue and Enzyme Source Ontology, BTO_0003434)
Set type: tissue
Association: protein-tissue associations from automated text-mining of biomedical literature
Measurement: association by text-mining

Genes (108):
WDSUB1, UBOX5, RBM19, ZNF106, SUPT3H, TBCEL, IFT27, ARID2, PPIL2, EPRS1, AEBP2, AIMP2, OAS3, PELI1, UBE4B, HINFP, NAV2, CDK10, OASL, CAPN7, UBE4A, OAS2, PRPF19, MBD5, CCNK,
CSK, UBE2L3, CLTRN, ANK1, SRC, UBE2A, TXK, UBE2I, MYO10, CDK20, NOXA1, EEF1A1P6, CDK8, RBX1, CCNC, NOXO1, SPTBN1, TUBA1A, NOX3, BACE2, OAS1, NAV1, UBE2N, TOLLIP, AK2,
CAPN1, EEF1A1, UBE2D2, PARVA, PGLS, PIGY, STING1, HSPA4, TFCP2, BMX, USP9X, STXBP1, SHMT2, CDK7, SH3BP5, AK1, RFC2, PGD, PAPSS1, CDK9, SEPTIN5, DVL1, NGB, MARS1, ITK,
DDX19B, SHMT1, FSCN3, PIWIL1, REL, FSCN2, MATK, SCN3A, AXIN1, ITPR3, SPTB, HSP90AA1, CYBA, ITPR1, EPB41, EEF2, MMP11, NOX1, MYEF2, LAMB2, SCN8A, FSCN1, LRP5, BTK, PLEK,
PRRC2A, TYRO3, NOX4, PPP1R12A, BACE1, GLI1, CDK5, FURIN
